Organism: Homo sapiens
Source: Harmonizome dataset Heiser et al., PNAS, 2011 Cell Line Gene Expression Profiles (part 1 of 2)
Set type: cell line
Association: gene-cell line associations by differential expression of gene across cell lines
Measurement: gene expression by microarray

High expression (3847):
ALPP, LHX5, CD58, DMRTA2, HSD17B1, CST6, LRRC36, ALDH1L1, NDOR1, CARD9, MAEL, PTPN4, PASD1, DLEU2L, IQCB1, CENPT, ZBTB24, FAM110C, TGFBRAP1, FNDC7, HSD3B1, CYB561D1, TRIM17, CDH5, SLC5A4,
BCAR1, OR4N4, TPTE, EID2, FMR1NB, ZNF705A, GRAMD1B, TFG, GOT1L1, EXOSC6, PCNP, TCF24, SP3, LY9, RIPOR1, ONECUT3, MYH7B, GJA5, DUSP28, LMTK3, CAPZA1, SCRN3, PRR12, PPP4R2, MAGEA2,
KRT33A, BAGE2, CHCHD2, B3GLCT, NUP98, MSGN1, GCSH, CENPN, CD22, ALPG, SLC35D3, FOXO3, UPF3B, HMX3, HES5, MRPS17, TEKT4, TNNC2, HMGB1, ACD, PIMREG, UXS1, SRGAP2, DHX38, RGPD2,
MAP2K2, MAGEA6, UNCX, SNAI3, IGLV4-69, DIO2, OLA1, OR4K2, PRDM12, TRIM16L, UBE2U, SLC7A6, RGPD1, CD8B, NPHS1, RAB41, ADAMTSL2, TPI1, OR52E4, FBXW10, HES3, UBE2A, LRTM2, PAEP, ZMYM5,
DDX19B, ZNF718, KLHL30, RNF4, LCN1, CIAO2B, CASP10, KARS1, KRTAP1-3, ARHGAP10, GDAP2, AMD1, PIAS4, HR, TSPY2, SF3B3, RNPEPL1, SCGB1C1, LILRB1, SLC16A11, GMEB2, NAPSB, USP43, FBXO41, ADI1,
STXBP3, GPR39, MT3, RPS3A, GABARAPL1, NCF1C, TYW1, MED26, IKBKG, ITGB5, NIPBL, ARFIP1, DDX19A, ATP6V0D1, CYB5B, NUP35, ZBTB12, FUBP3, VPS4A, SSTR5, CLCC1, ZNF319, FIBCD1, MAN1A2, TPRXL,
TMEM89, PRY, AAK1, OTUD1, POPDC3, GRAP, S100A13, NOB1, GAPDH, USP10, CAPZA2, ZNF23, NKX2-4, SLC25A5, STAG2, NIF3L1, FBXW10B, SUMO1, CAMK2N2, MPHOSPH8, CD209, ARL5A, NFAT5, IL27, MUC3A,
TBC1D10C, TTBK1, MRPL41, MAST3, GRAMD2A, KRTAP5-10, TBC1D23, ZBTB33, PLXNB3, LCE1D, ANKRD24, FOXD4L1, LYPD1, TTF2, CROCC, KIAA1143, THAP4, ALG10B, SSB, MAP3K2, H2AC14, KCNT1, ZDHHC20, RHOC, VPS36,
ARID3B, TRIM71, MOBP, CKS1B, NDUFB3, LMX1A, IQSEC3, REXO2, SHMT1, LCN12, LILRB2, TTC24, E2F4, TRIM72, CFAP65, PSMA5, MAN2A2, TPMT, ADAT1, LEFTY1, RAD1, DNAH1, BZW1, MBD4, GSK3B,
ALG10, MCF2L2, SPRN, CIZ1, SARS1, CNTNAP3B, PCNT, ORMDL1, HAT1, ZNF597, ZBED5, SETD1A, MAGEA3, RAB43, AMMECR1, SPRY3, LCE2C, COMMD4, ETV2, RFWD3, LDLRAD2, FKBP1C, RNF181, GPSM2, USF3,
NOBOX, OR10H5, RSRC1, SOHLH1, SRL, PIK3C2A, CEACAM4, MRPL17, GRIN1, HSP90AB4P, ZC3H12D, DVL1, ZC3H15, DUX4, ALOX15, KRTAP6-3, TCP10L3, ATG3, TANC1, PRPF40A, CPA4, CDC40, RNASE10, DEF8, SLC25A43,
PSG6, KRTAP5-7, POLR2D, IWS1, LCE2B, CCT6A, SLC18A1, MTX2, SMPD2, SPIRE2, TNIP2, INPP4A, GHRL, FURIN, GTF3C5, RIOX2, ANAPC2, TOR1A, PTGFRN, CFC1, ARSH, GPR142, SIN3B, CATSPER4, HSD3B2,
OTOG, ANP32A, SPATA19, SHOX, GRK1, ZNF148, HMCN2, SFT2D3, OXCT2, TTC7A, TALDO1, NCKAP1, PSG3, TBC1D13, PSMD7, IGKV1D-42, STRC, CSH1, RGPD4, LILRA6, TCF23, ARRDC5, LCE3B, CHD3, TFEB,
DDT, DEFB107A, SIGLEC11, PRMT7, KCNK13, ARPC5L, HPS5, SLC7A6OS, TMEM52, ELF4, RNASE13, IGLV3-12, GUCY2D, SET, COPS9, COX17, KRTAP9-2, R3HDM1, MSX2P1, TPSAB1, GLG1, ZNF628, OR1E2, DHRS7C, NRL,
CDCA3, NT5DC4, YWHAE, OR2T34, FLOT1, OPN1MW, ATP5PO, AKT1S1, PPID, SLC2A6, CFAP74, AADACL4, MON1B, LRRC58, FCN2, ABTB3, AMPD2, PRAMEF8, OR6C4, OR6B2, NRN1L, PRCD, THAP3, SAE1, GRIP2,
KCTD19, IGLV1-50, CCND3, RBM20, SMG7, CYP11B1, CPXCR1, RBMX2, BICD1, CALHM6, IRAK1, LRG1, ENTPD8, ZNF594, IRF3, HEG1, ODAD1, TNFRSF13B, MS4A1, CCNQ, HP, GRIN3B, CBR3, SBDS, ANAPC1,
TIMM8B, LMBRD2, ZDHHC14, RBMS1, IGLV7-43, OPN4, TMEM131L, TTC21A, ANKRD13A, GTF3C6, LEMD2, IMMP1L, AMELY, OR52I1, ABHD8, GCNT7, LYPLA2, EVX2, CCNYL1, SPRED3, FOXB2, PYROXD1, ELMO3, PSG1, GMIP,
WFS1, PSG8, WARS2, RRM2, WDR86, DNAJB6, LYZL1, ARID1B, AGRN, CEACAM16, SPINK2, TPTE2, RFPL2, ZNF195, KIR2DL1, FAM87B, KIR2DL4, ANKRD55, ZNF468, DDX28, KRT8P12, OR8B2, SNX19, ATXN7L2, PIF1,
TLK1, ZNF320, OR10G3, CFLAR, TTLL13, H2AC20, WIPF3, NHSL3, TXNL4B, TMPRSS7, SNRPC, LRRC24, ZNF782, TXN, FER1L5, SPAG11B, PHF6, OR10G6, IGKV2-24, UBE2E3, CASP8, IGLV2-8, UBE2H, NETO2, ZMYND19,
MYH16, ZDHHC7, CTRB1, WDR38, MRGPRG, MCTS1, RNF151, PSMA4, FTCD, SUSD1, GLOD5, PSRC1, ZNF77, EGFL7, LSM3, SLBP, MGA, OR2J2, SKIC8, KRTAP5-1, LCE1C, ZNF331, RAPGEF1, MAP3K14, CDC14B,
CYLD, GINS2, OR4K15, PABIR2, MARVELD3, GBA3, HMGA1, C1QL3, ZNF534, ITGAD, DPH3, FAM74A4, PSMB6, SYT3, QTRT2, IGLV7-46, TRPC2, OR2AJ1, PLRG1, DONSON, SEC22A, GAB4, IGLL1, ZNF165, HSBP1,
HIBCH, USP12, LRRC4B, TROAP, FHL2, REXO4, RIMBP2, MINDY2, SYCN, REV3L, ARHGAP21, KCNA1, ACTR3, DUXA, SERPIND1, CNBP, TUSC2, KBTBD2, PDCD2, SCRT1, IGHA1, DHODH, RDX, IGLC2, ATF1,
CKLF, TMEM82, MORC4, PSMD10, XKR7, ATP5MG, LYRM2, ZNF347, KRT42P, REEP4, TERF2IP, TEC, XAGE3, EME2, TUBG2, VAC14, YOD1, TNFSF12, NQO1, ZNF502, GALNS, ASMT, AKR1C8, SCT, MYO7B,
ZBTB7B, SLC25A26, CABP5, NKRF, ARHGEF5, OR1J2, AQP12B, CDRT15, CABLES2, TK2, NR2C2, OR2Y1, OR7E91P, ZNF100, GNAQ, DAP, MIX23, BRAF, LIMK1, ANP32CP, RALB, SHANK3, FAM90A25P, AP1G1, RABGEF1,
DNAJC8, LAIR2, EIF5A, RGS3, FKBP1A, DGKQ, CHML, FEZF2, ADAM10, SURF6, SLC35A5, GOLGA8A, METTL5, MND1, GTPBP8, UCN, GTF2A2, KRT35, TRIM2, TBC1D17, RHEB, CSAG2, SMPD4, QSER1, NAP1L4,
MED22, CCT5, MKRN1, OR5K4, PTMA, GBX1, ELL, PSMB10, NMS, ZBTB35, KNCN, GFOD2, MYH15, ZFYVE28, ZNF592, TCHHL1, KIF3C, H2AX, ZNF341, GTF2H1, HMGN1, ADAM9, FKBP8, LMTK1, ARHGAP11A,
RTL1, LILRA1, ZFP64, ZNF180, DEFA3, LYZL2, MRPL36, PARP4, PPIG, ZNF761, HS3ST1, PGA3, ILKAP, TUBA3C, TRBV5-1, ASB10, MTRF1L, FHOD1, MAP9, GNAI3, CHMP4B, FTL, RNF6, ZNF69, GOLGA2,
DEFB119, BOK, ZNF28, LYPLA1, ISX, ATP1A1, CSDE1, OR6C65, FUT5, OR10G2, H2BW2, ING5, ZNF484, ANXA2P1, AGRP, CLEC4GP1, OR4F4, AURKAIP1, ACTR1B, TBC1D2B, COQ10B, USP8, RNASEH1, MAGEA12, SLTM,
TRIP12, TUBG1, NUCLEOLIN, ZXDC, RGS19, LNPK, SLC8A2, FANCI, TMF1, ERG, HOMER3, EIF2S2, GOLGA8B, OR4B1, MED10, CTTNBP2NL, IL9R, LILRA3, CSAG4, KRT31, UBE2C, OR2T12, PICALM, KRTAP10-11, LIF,
NDUFB4, TMEM40, ART1, PLA2G2F, PSPH, TMEM131, UNC45A, DEFA7P, EBPL, PTPA, RNF111, CGB2, CLDN22, SHROOM4, ENO3, SKIL, RPE, NBPF7P, ARHGAP27, VWA1, DLGAP3, ZNF677, RBM41, MCM3AP, CRYAA,
AQP12A, PEA15, NOG, RPS17, PRPS1, ABHD10, NUS1, WDR33, SNTB2, NEU4, SH3TC2, TNN, PAX6, PTGDS, IGLV8-61, CEP70, ATAD3C, SLC71A3P, KRTAP10-8, MCFD2, XAGE5, KLK6, PLAC9, B4GALT4, MRPS10,
SEC61G, AKR1B10, CABP2, RPL39, ANKRD20A2P, PADI1, OR4M1, PLCXD3, SHE, ZNF141, ANKRD20A4P, CRTAM, LANCL2, PLEKHG4, ZGPAT, OR4M2, SV2C, MRGPRE, FOXB1, PRAMEF7, HSPE1, GDF5-AS1, CYP26C1, KRTAP4-7, CES1,
PRAMEF6, TUBA1B, ZNF780A, TNNT3, DNAJC5, NCF1, WSCD2, SPAG8, CTBP1, CCNB2, TAF1C, IGHG2, TPD52L2, ATP11B, TMEM41B, DDX6, H2BC13, OR5E1P, AKR1B1, MAP2K3, NADK, CRYBG2, ZNF501, EDF1, GOLM2,
OLFML3, NFATC3, RAD17, SHKBP1, PRM2, FBXW5, MLLT10, KRTAP10-2, NOM1, KIAA1958, RPS15, CIC, BRD7, SLC4A2, ZNF582, ZNF609, HYDIN, ATG2A, COMMD7, RGL3, SURF4, OR2A14, PPIA, RASSF2, RWDD1,
DCUN1D1, OR2J1, SEPTIN6, TSSC4, OR5D18, MESP2, TTF1, KY, TUBA3E, RPS10, CLLU1-AS1, SIAH1, EPC1, CNPY1, FAM27E5, PF4, PHGDH, MYO18B, ELOA3P, RPL26L1, SSU72, TAF8, MEGF6, MAMDC4, RANBP10,
OR10P1, MRPS2, ARHGAP12, RBM7, LSM5, HPCAL1, IFNA10, SPIB, ZSWIM4, IGLV3-9, THYN1, FKBP15, RBM34, KIAA1614, DEFB130A, MPP3, EI24, TEAD1, MEMO1, PRMT2, HS3ST6, RBMY1J, SPTB, TACC3, IPO7,
LGALS7, POLG, GZMB, SNX3, WDR59, KCTD18, AP2A2, TOR1AIP1, OR52E6, DYNC1I2, ZNF638, KRTAP4-5, PHKB, TSEN34, C1QTNF12, PRC1, GLRA4, HNRNPL, ZNF155, ZNF714, AHCTF1, ACSM2B, UBB, ADAMTS13, RAB42,
UFM1, ERFE, OSBPL11, PVR, MTF1, KHK, PARP6, CNNM4, TAS1R3, TTTY6B, C1QBP, ZNF780B, GSS, RBMY1A1, KPNA1, ATG5, DOK3, CD177, STYXL2, FAM53A, NXT2, PARD3, WNT7A, TRADD, BANP,
MST1, RAMAC, ASB11, TPRKB, CHCHD6, TRIM50, KIR3DL1, WWP2, ZNF681, SLC6A6, RPL7L1, DISP3, GOLGA8G, IGHG4, MAP4K2, FOXM1, SEMG1, BICRA, XKR4, CDC50B, RHD, RCCD1, SCAF1, ZFAND5, IFITM5,
CUL2, DAPK3, U2AF1, RSPH10B, HDAC2, ACP1, CYP2A13, PVRIG, TCF15, TRIM33, ZNF766, SYPL2, FUT1, D2HGDH, COX19, SIRT7, MICAL1, MLF2, SHC1, PYY, LCE3A, MT1DP, CEP72, TTC32, PRB3,
CCL3L1, VPREB1, RAD23B, SURF2, SNRPD2, MBOAT4, IGLV5-48, KPNA4, ELK4, C8G, NACAD, MEIS2, HACL1, DDX3Y, SCN8A, MAD2L1, TMEM132B, STOX2, VN2R1P, CRYBG1, PAIP1, H2AZ1, ATXN7, HSF5, CIDEC,
DIP2A, OC90, UBE2G1, ADIPOR1, DRGX, LIMS3, SEPTIN14, SCNN1D, ABTB2, ZSWIM1, KMT5A, HOXB5, CEACAM3, NHLH2, ZFAND6, TSPAN11, CNGA4, RPL37, CGB7, SPANXN2, MED27, OR2T27, CYLC1, MS4A4A, E2F6,
ITFG1, CEP295, RGPD5, DNTTIP1, DBX1, PADI3, DUSP8, LTBP3, COL28A1, DAZ2, FOXD4, INTS6, RPL32P3, SEPTIN7, ZNF613, RGPD8, SVOP, COTL1, OPA3, TIGD3, CSAG1, MEG3, RTN4IP1, NAT8, CDT1,
ZDHHC9, SIGLEC14, OR2T10, UBE2S, TPRX1, NGRN, NUTF2, RASGRP3, DNAJB2, PRX, APOA4, THRAP3, LONP2, SPSB2, SNTG2, CYP4F3, IQCF1, PMCHL1, YTHDF1, SPC25, MBNL2, SPATA21, DYNC1LI2, ITGB1BP1, PRLH,
PLEKHA3, MRPS5, SUCLA2, ATP5ME, RNF126, B4GALT1, AKTIP, LHX4, IFNA14, ECT2, FAM78B, QRSL1, ARL8B, GIMAP6, PPP1R12B, WBP4, DPPA5, CTXN3, DRD5P2, SSR4, JPH2, AP2S1, LCMT2, SPAG11A, FCN1,
LYL1, POLE4, TMEM78, CHRM2, HIF1A, BCAS2, BMP2KL, ZNF708, TBCA, CHRDL2, RTL8A, PHACTR4, CLEC16A, KRT33B, RASGEF1A, AKAP10, BCL2L12, IFNA21, TSPYL6, CDK10, BTBD6, TIMCC, UTP4, VASP, WDR47,
ETV5, ZNF354C, RCN1, RFPL4B, IGLV3-25, MRGPRX3, MLN, TWF1, CHRNB4, LSM12, SSNA1, TCEA1, COX7B2, ASXL2, MARCHF7, DIDO1, TTN, KIF26A, CPNE1, ZNFX1, NPW, ZNF430, XCL2, NPAS2, MNX1,
TNIK, ATP5PB, RAB12, IGLV10-54, KCNQ2, COMMD8, TMCO2, GPRC5A, RNF215, BRPF3, KRTAP9-9, RPL13, KIAA2013, PAFAH1B2, RPS7, STXBP2, HTATSF1, ZNF479, CA5A, WFDC10B, NCKIPSD, RSPO4, LRIG2, MYO9B, MT1B,
KPNA5, KRTAP4-9, HRK, RPL31, MAPDA, NOTUM, DND1, DCLK3, SIGLEC9, PLEKHA8, UTP14A, FEZF1, CKAP2L, GPR31, WDR82P1, RBMY1D, C1GALT1, LILRB5, IGHG3, TMEM132C, NBPF14, SLC25A33, LCE2D, OR5B17, HTATIP2,
NUDT22, ZNF264, MYH4, OR2T33, ACTB, APRT, TUBA4B, CIB2, PRIMA1, PRAMEF19, CLEC4M, OR4Q3, GORASP2, TARS1, YTHDF2, MIDN, DEFB105A, SPANXN1, SLC25A24, SLC25A38, HDGF, H2BP1, PRKCI, LRRFIP1, MRPL3,
ZNF225, DHX9, RIC8A, PIAS1, DEFB131A, SP140, DPP7, NCF4, NCAPH, CDC25C, CLCF1, S100A5, EIPR1, IFNA4, OR11K1P, SHOX2, CYP4A22, ATP5F1E, TRIM73, HBA1, ZFR, OGFR, NANOS3, CCNB3, FBXO27,
RPL7A, SF3B1, PRAMEF12, IGLV2-33, NMNAT2, RNF216, BPGM, PLPP3, ZNF576, PDCL3, SEC63, FHAD1, POLR2I, BCAP31, NIP7, CCDC88B, CHMP1A, SULT1C3, TOMM40, RAD9B, COG4, RBM39, CEP152, MIA2, OR2T1,
AMMECR1L, H1-5, KRTAP3-3, ZNF765, USP5, FOXN4, NKX2-6, TCF25, OBSL1, RHOXF2, SULT2B1, CSTL1, RASSF7, ADAM29, HSP90AB6P, ZNF275, PRDM6, BLOC1S1, PPP2R5E, OR2T2, EHMT1, DEFB103A, TCEAL5, PDCD10, LCE3E,
IL13RA1, EIF3J, SLC45A1, RGS1, RPL41, KGD4, CKAP2, CYP4A11, KRT37, TTC19, OR2B6, TNK1, RAP2C, ARPC3, ZNF14, TRPM2, KNL1, SLC25A14, TRPV1, KRT74, CAPN7, STAU1, CORO6, SLC6A2, SERF1A,
IL2RA, PUM2, DNAH17, ZNF160, COL9A2, NDUFS6, MRC1, RAD51AP1, ZBTB7A, TUBE1, PINK1, LCN10, NCAPG2, MAP2K1, POU2F2, EGLN1, HYI, PDE8A, TSLIG1, PLG, FDX1, PPP1R1C, PKP3, SEMA4D, CCDC127,
ARHGAP28, MAEA, BNIP1, SVBP, NT5C1B, MAP1LC3B, PCDHA3, RAB3GAP1, LRRC38, SEL1L2, ZNF12, PPCS, NUP188, GJA8, TLX3, FHL5, SDC4P, ATXN2, RPL26, SPHK2, DGUOK, NUDT15, GNAT2, ZNF526, IREB2,
OR3A1, EIF4E, CTRL, KIAA0319, GNAO1, PRRG3, MT1H, CLN6, ZNF675, PHYHD1, CDCP2, NEU2, EGFR, RASGRF1, UPF3A, H2AZ2, ZNF286A, MKNK1, ZFAND2B, CLPTM1L, ROPN1B, PPFIA4, SMYD4, CCHCR1, OR7E85P,
SLC60A2, LEFTY2, ALOX12, NHS, CLCNKB, COL8A2, MTX3, GTF3C3, MORF4, GABPA, FAIM, ACTR2, COL9A3, ZNF274, AHRR, MYO1B, IGHV1-69, ZNF506, LRIT2, ALS2, MAPK7, DAPL1, LPA, OR1D2, UNC13C,
FOXD4L3, TEX28, PRAMEF17, EEF1E1, CDYL, OSTM1, RHOXF2B, MAGEA5P, IFNA17, DDX31, MBD3L2, SPDYC, IQSEC2, ZNF486, CTDSPL2, RNF187, NBPF8, FCHO1, NBEAL1, OR4C45, DMWD, TOX2, MUC2, OR56A3, AARS2,
FSD2, SUGT1, CDC26, LSM14B, SERTAD1, RPS4Y2, NUSAP1, MED25, BSX, RALY, PRAMEF10, NANOG, MRPS18A, LCE4A, ADAD1, BRCC3, BOLA3, CISD2, ZNF93, ZNF384, AQP7, MYL4, ZXDA, ITGB6, SDHD,
NRAS, ZNF471, NANOS2, TSPY1, FAM120A, A3GALT2, PYGO2, ACP3, FOXF1, PLCXD2, DHRS2, PRELID3B, USF2, SIVA1, VSIG8, KRTAP4-4, OIP5, SPN, ZNF487, SMR3A, PRDM10, LCP1, SBNO2, NSMCE3, ARL6IP5,
MTHFS, ZNF33A, ANXA2, SLC39A2, SPACA5B, CDK5, IGHG1, FLII, ZNF583, GRK6, MIS12, ALOX5, OR7D2, MOV10, NBPF10, ZBTB44, IGLV2-23, HSFX1, ALPI, BTNL8, SYT6, CAB39, ZNF257, PPP2R5C, OR7E19P,
GRIN2D, XPO1, DDN, ERCC5, BCKDHA, SOS1, IGLV11-55, TSPYL1, IGLV3-21, CIAPIN1, SLC5A9, FNBP1, IDH1, XPO7, CENPA, TMEM11, GLP2R, EPC2, LAX1, PFN1, OLIG2, ASB18, GLIS1, IL3RA, IGKC,
KRT71, RHOG, EREG, HTR5A, H2BC8, SDAD1, NUDC, PALB2, TDRD5, CALML6, HACE1, CRTC1, RNF166, NUDT18, ZNF701, HSP90AB2P, TOPBP1, ATAD3B, USP24, TOR1AIP2, UMPS, WDR44, USP42, PIM1, IFT70B,
TRIM32, MOSPD1, CD40, ACOT8, E2F8, VGLL1, NRG3, DCLRE1C, ZDHHC11, SLITRK2, FAM78A, ANKRD49, STRA6, SRPK1, CYP2F1, CBFB, CIAO1, KRTAP10-9, OR7E5P, ALDH16A1, MAGEB3, KCTD16, RYBP, STYK1, SORT1,
AOC3, HOXB6, OR4A13P, PLCXD1, NKX6-3, CRX, MXD1, KLF16, MRPL23, KRT38, PPIL3, CUL5, TRIM66, GPR42, NDEL1, CPN1, CD46, PAF1, NKX1-1, OR13C4, PLS3, SMN1, SETD1B, MYBL2, MEA1,
SPRR4, RPS4Y1, HSPD1, AKAP6, OSGIN1, IGLV2-11, ZNF428, HPD, TEX261, SLC9A5, L1CAM, ZNF66, SFTPA1, FAM111A, MYO1C, PRB1, S100B, CNGB1, MRPS18C, CLK1, MASTL, STK38, TAS1R2, CYP2A6, KIR3DL2,
CCDC66, FREM3, PSG4, ELOA3BP, KIF14, RCN2, IGKV1-5, LCN9, H3C14, HPRT1, MYCBPAP, WDR45, STX18, ZNF182, RANBP2, TMEM38B, CTNNBL1, IGF2BP3, LSM4, PRR18, GYS1, MIGA2, BCL7B, TNS3, B3GAT2,
DCPS, IGLV2-18, MYO15B, PSAPL1, TRIM49, MAN1B1, ZNF544, TXNRD1, OR7A17, CYP2G1P, ATAD3A, TNPO3, MTHFSD, NUP88, DENND11, SACK1G, THOC2, GAD1, RPA1, SDHA, PCBP1, YLPM1, BUB1B, RPL21, BTF3,
MAGI1, PEX11G, THOC7, TGOLN2, CAPN10, SNX30, KIF23, MATK, PCF11, ZNF574, RPL32, KRTAP12-2, ALOX12P2, NPAT, WAC, SLC35F4, LONRF3, FUT3, OR10G4, PDSS2, SPANXN3, SETD4, CNTNAP3, TUFT1, KIAA0753,
OTUD3, PPARG, OR13C9, AKAP11, NEK2, KRT76, SON, AURKA, PIP4K2A, TIPE1, C1QL4, PDX1, RP9, NSUN2, FOXI2, SCAMP2, ATP5MF, CD164, EED, MT1X, SERPINA11, CR1, UBE2F, TTTY9A, PRDM1,
KCNMB3, ZNF746, VPS26C, FRMD4B, TTLL9, LCE1E, NFKBIB, TMEM129, CYP4F2, AGBL1, PAGE4, ZC3H11A, CHRNB2, CHRM3, KRT18, TOP1, SLC4A1AP, OR2S2, NEDD9, ADAM17, CORO2B, POLD2, JPH3, KRTAP10-4, DDX27,
NFE2L2, OR11H1, IQGAP1, MT2A, ATP6V1E1, KIF1C, EXOC3, FSHB, PKP2, NTN4, POLE3, PIH1D1, HEATR3, ACSM2A, UBE2NL, PKN3, ZNF56P, OTUD4, OR2A2, KLHL33, TAF10, BCL9L, ITGAE, C1QC, SNRPG,
FASTKD3, AP1S1, MTCP1, LCE2A, COQ8B, FAM133B, PDS5B, FBRS, SYF2, GPC1, MBTPS1, MLC1, MAFG, MAGEC1, ZNF667, ZNF648, OLFM4, JCAD, PGA5, NBPF15, RSBN1, PSMD8, RPS26P10, ANP32B, POLQ,
CLDND2, WNT5A, MRPL19, RPLP1, TCFL5, DUT, UGT1A1, ZNF283, QTMAN, RASSF3, SAGE1, GAGE10, FIG4, HYCC2, SFTPD, ZSCAN23, SPP1, GADD45GIP1, CACYBP, FRK, ZBTB4, TMEM161B, HSPA8, FANCA, SEC61B,
CACNG7, OR8B3, CCL18, ETFB, HACD1, CRYGD, TMEM9B, PLPP4, AHCY, PHLDB1, USP35, CATSPER2P1, FAM50A, MAGEB16, IVL, KRTAP12-4, DIS3L2, KRTAP4-12, FUT6, SOCS7, OAZ2, IPPK, ZNF567, DLEU7, BTNL9,
RPS19BP1, LETM1, DMRTC1, SLC35F3, GNG10, ZFPM1, MAG, VCX3A, RAP1A, ST3GAL4, TRPM7, MARCHF4, ZNF480, ERCC3, NHSL1, KPNA3, GOT2, PLA2G4E, EDC4, ENTR1, CR1L, ITPRID2, UNC5A, DDX20, CD1E,
PXDN, RFNG, RNF167, CPNE8, VCY, ENSA, OBSCN, CYP4F11, ZNF43, TERF2, USP19, VN1R4, NUP50, REG1A, ATG4A, MANEAL, SENP3, MYO1G, NINJ1, MAGEA9, WASF2, OR7E125P, PARP11, HIPK1, NOTCH2,
IGLC1, HBG1, PHF24, PTPRS, CNOT6L, HMX2, TRIM68, PEX13, CEBPZ, DIS3L, MICALL2, PRDX1, GFI1, CUL4B, TAFA3, AP2A1, SSBP4, ZBTB26, PRPF38B, RTL8C, ACVR1C, TCF19, STAMBP, HOXB7, RPS19,
FCGBP, RIF1, POT1, OR51L1, CCDC93, APEH, CWF19L2, MTHFD2, CNKSR2, FAM107A, DGKK, NRXN1, LDHA, XKR8, FOXH1, PUS1, PARD6A, TTC23, ZNF618, CRB3, RYR3, CDC42, RAC1, LRFN1, IGHV7-81,
TGIF1, INPP5E, USP6, ATXN7L3, RAD51, CES2, KCNK1, SGSM1, RYK, TRAF3IP2, PTPN5, PTCH1, TRAPPC2L, CBLC, STIM1, TSPAN17, DHRSX, KCTD11, CALB2, IRGQ, COL9A1, ECPAS, WNT9B, GPR149, ARGFX,
SKP2, RFPL1, VCX2, CHRNA5, ZFAND3, IQCJ, CD37, STAM, OR5C1, WDR76, FRMD1, KIAA1191, FANCD2, ARHGEF12, YWHAB, RCC2, CAMK2N1, HRH2, UCK1, RAB11FIP5, ITGAV, GFOD1, ZNF350, OVCH2, RARRES2,
SHD, HSD3B7, GFUS, HNRNPU, PHKG1, CDCA7, FER1L6, BAHCC1, TSN, MGAT5B, PRAP1, TBC1D25, ZNF19, PTPN6, GABRA6, C1GALT1C1, RAB10, POLR2C, TIRAP, GTF3A, MRPL35, PGBD4, DDX11, FLAD1, CRK,
MYH2, MPHOSPH10, EIF2AK4, RNF24, RFPL3, ZNF556, IGLV1-36, SLC9A4, ARHGAP5, MAP2K4, YES1, NDUFV2, KRTAP5-3, STAT4, RAB1A, MT1F, ABI2, FIGN, CEMP1, MRPL37, UNC50, SIRPB2, ARIH2, ATP9A, LIG1,
WDR91, PCDHA5, SUCLG2, PTGER4, LMOD3, ZDBF2, PSMD2, NACA, POLR3D, RBM15, UBE2D3, PLPP7, EXO1, ABCD1, SUMF2, KRTAP10-6, LRRC57, ZNF497, TXNDC9, RFXANK, VPS37C, OR51J1, THPO, GFI1B, LRRC42,
PCGF1, HAMP, ACR, HRNR, SPRR2F, CSF2, PDZD7, LCE5A, ZNF784, KIFC1, SERINC4, ATN1, PANX2, ETF1, FASTK, CCL4, WDR62, NDRG3, CYP20A1, CARD6, VAMP2, PILRA, ZNF181, CCT8, ARF4,
PIGC, FKRP, SDC4, ERMP1, URM1, RC3H1, OR2T8, TEAD3, SLC67A1, UBL4A, SMC2, PROX2, OR2A7, ECEL1, CCDC39, SYS1, KISS1, MYO16, ZNF770, FBXL15, SRRM1, DPEP3, ALPK3, GPR6, MRPL46,
MEP1A, OR52E8, SPEG, FGD3, CCL27, SPTBN5, UNC13A, ADH1B, ELF3, TMEM190, CLDN14, ADAMTS8, CNGA3, GRIN3A, MAPRE1, KIF18A, PARVA, TJAP1, FBLN1, OR2M2, SACK1D, ACP6, TRIM34, CAMK2G, PPP1R3F,
DCLRE1B, KRT80, SRD5A1, SLC5A12, GPRC5B, NCOA6, MRPS15, ZNF229, S100A11, SEMA7A, ZKSCAN2, CBS, BIN1, EIF4E2, TENT4B, VENTXP7, ZNF626, PRKAA1, PSMD4, PKP4, USP40, KLHL26, DNAJA2, BPY2, TNNT2,
PLCH2, ATF2, SLAMF8, CLCNKA, KLK5, CYP2A7, TMEM14C, KRTAP11-1, DNAH2, GMPS, PRPF6, ETFA, MRPL14, CHMP5, IGHE, ZNF284, ZFP37, PPP1R3E, PCGF3, TCN1, ZFY, PCNA, CGB3, STRAP, NXNL1,
RBMY2BP, CEP78, RPL12, ZNF624, MANBAL, INSIG2, MYH1, COX5B, RPL10, VPS18, RIN3, TRIM61, CTSH, F13A1, ZNF669, LHX1, SPECC1, ZNF679, SETD6, ZNF674, ZNF222, SNX21, NEIL1, KRT77, PFN3,
AMBN, AQP7P2, ELN, RAB7A, NCOA3, SLC22A15, UNC13D, ATAD2B, CCR2, C1QTNF6, ZNF470, MYL3, COX5A, PNMA6B, SLC7A10, SSX9P, RPP25, ETV4, RXFP3, DEPDC1, IMPDH1, TRIM43, RNF7, DENR, PCSK7

Gene list: BT20
Human, Caucasian, breast, carcinoma cell line. Morphology: epithelial-like; species: human, Caucasian female 74 years old; tissue: breast; tumor: carcinoma. (BRENDA Tissue and Enzyme Source Ontology, BTO_0001466)
